anterior/posterior pattern specification involved in pronephros development
Danio rerio, Gene Ontology annotations

The developmental process that results in the creation of defined areas or spaces within the pronephros along the anterior/posterior axis to which cells respond and eventually are instructed to differentiate.

Identifier: GO:0034672
Synonyms: anterior/posterior pattern specification involved in pronephric kidney development
Parent terms: is a anterior/posterior pattern specification; part of pronephros development
Aspect: biological process
Evidence codes: IEA electronic annotation; IGI genetic interaction; IMP mutant phenotype

Genes annotated directly (4):
- pax8 (paired box 8): acts upstream of or within, IGI with ZFIN:ZDB-GENO-150720-1, ZFIN:ZDB-MRPHLNO-090121-3 PMID:23160512
- cyp26a1 (cytochrome P450 family 26 subfamily A member 1): acts upstream of or within, IMP PMID:27406002
- hnf1ba (HNF1 homeobox Ba): acts upstream of or within, IGI with ZFIN:ZDB-GENO-090923-3, ZFIN:ZDB-MRPHLNO-090923-1 PMID:23160512 | involved in, IEA
- hnf1bb (HNF1 homeobox Bb): acts upstream of or within, IGI with ZFIN:ZDB-GENO-090923-3, ZFIN:ZDB-MRPHLNO-090923-1 PMID:23160512 | involved in, IEA
